Gene list: Proteinogenic Amino Acid Biosynthetic Process (GO:0170038)
Species: Homo sapiens
Database: Enrichr library GO Biological Process 2026
Set type: genes annotated to a Gene Ontology biological process
Resource: http://www.geneontology.org/

Genes (13):
- SEPSECS (Sep (O-phosphoserine) tRNA:Sec (selenocysteine) tRNA synthase)
- SEPHS2 (selenophosphate synthetase 2)
- CBS (cystathionine beta-synthase)
- SHMT1 (serine hydroxymethyltransferase 1)
- GGT1 (gamma-glutamyltransferase 1)
- AGXT2 (alanine--glyoxylate aminotransferase 2)
- PHGDH (phosphoglycerate dehydrogenase)
- CTH (cystathionine gamma-lyase)
- AGXT (alanine--glyoxylate aminotransferase)
- SEPHS1 (selenophosphate synthetase 1)
- PSAT1 (phosphoserine aminotransferase 1)
- SHMT2 (serine hydroxymethyltransferase 2)
- PSPH (phosphoserine phosphatase)
